# POL2

Organism: Saccharomyces cerevisiae
Source: YeastEnrichr library PPI Hubs BioGRID 2018
Set type: interaction partners of the named gene

Genes (56):
DSN1, SLD2, GLC7, POB3, CTF4, HSC82, RTT107, SPT16, DPB4, TRF5, PUF3, CKA1, HTA2, SBP1, DHH1, STM1, CCR4, CDC45, NAB2, SPT10, CDC33, MCM2, RRM3, CTF18, POL2,
MSH2, DPB3, SIZ1, TDH2, ULP2, TIF4631, PAP2, HHT2, SSB2, PRI2, HHT1, DCC1, SLD5, CBF5, MCM5, MCM4, VAM6, PUB1, DPB11, RPC82, INM1, GAR1, SMC1, SPT5, DPB2,
ISW1, POL1, HTB2, MRC1, PRI1, HTB1
